abnormal basioccipital bone morphology
Mus musculus, Mouse Genome Informatics, Mammalian Phenotype annotations of single-gene genotypes

any structural anomaly of the basilar process of the occipital bone in the base of the cranium, frequently forming a direct part of the occipital in the adult, but usually distinct in the young

Identifier: MP:0000079
Parent terms: is a abnormal occipital bone morphology; is a abnormal basicranium morphology
Child terms with annotated genes: small basioccipital bone (10); fusion of basioccipital and basisphenoid bone (3); absent basioccipital bone (3)

Genes whose perturbation gives this phenotype (23):
- Tbx15 (T-box 15): Tbx15<de-H>/Tbx15<de-H> PMID:15728667
- Rarg (retinoic acid receptor, gamma): Rarg<tm1Ipc>/Rarg<tm1Ipc> PMID:9240560
- Evc (EvC ciliary complex subunit 1): Evc<tm1Jago>/Evc<tm1Jago> PMID:17660199
- Rarb (retinoic acid receptor, beta): Rarb<tm1Mma>/Rarb<tm1Mma> PMID:9240560
- Gli2 (GLI-Kruppel family member GLI2): Gli2<tm1Alj>/Gli2<tm1Alj> PMID:9006072
- Wnt9a (WNT family member 9A): Wnt9a<tm1.1Chha>/Wnt9a<tm1.1Chha> PMID:16818445; Wnt9a<tm2Chha>/Wnt9a<tm2Chha> PMID:16818445
- Foxn3 (forkhead box N3): Foxn3<Gt(XE749)Byg>/Foxn3<Gt(XE749)Byg> PMID:20691664
- Sh3pxd2a (SH3 and PX domains 2A): Sh3pxd2a<tm1b(EUCOMM)Wtsi>/Sh3pxd2a<tm1b(EUCOMM)Wtsi>
- Cdx1 (caudal type homeobox 1): Cdx1<tm1Pgr>/Cdx1<tm1Pgr> PMID:7585967; Cdx1<tm1Lhn>/Cdx1<+> PMID:14660544
- Rpgrip1l (Rpgrip1-like): Rpgrip1l<tm1a(EUCOMM)Wtsi>/Rpgrip1l<tm1a(EUCOMM)Wtsi>
- Ltbp3 (latent transforming growth factor beta binding protein 3): Ltbp3<tm1Bdvc>/Ltbp3<tm1Bdvc> PMID:11790802
- Hoxa2 (homeobox A2): Hoxa2<tm1Ipc>/Hoxa2<tm1Ipc> PMID:7903601; Hoxa2<tm1Mrc>/Hoxa2<tm1Mrc> PMID:10529419; Hoxa2<tm1Grid>/Hoxa2<tm1Grid> PMID:7903600
- Psen1 (presenilin 1): Psen1<tm1Pcw>/Psen1<tm1Pcw> PMID:9153393
- Hoxd4 (homeobox D4): Hoxd4<tm1Bhr>/Hoxd4<tm1Bhr> PMID:7750651
- Baiap2 (brain-specific angiogenesis inhibitor 1-associated protein 2): Baiap2<Gt(XG757)Byg>/Baiap2<Gt(XG757)Byg> PMID:28067313
- Tmem107 (transmembrane protein 107): Tmem107<schlei>/Tmem107<schlei> PMID:22698544
- Hoxa1 (homeobox A1): Hoxa1<tm1Ipc>/Hoxa1<tm1Ipc> PMID:11528388; Hoxa1<tm1Rez>/Hoxa1<tm1Rez> PMID:15367676
- Nkx3-2 (NK3 homeobox 2): Nkx3-2<tm1.1Tlu>/Nkx3-2<tm1.1Tlu> PMID:10572046; Nkx3-2<tm1Tlu>/Nkx3-2<tm1Tlu> PMID:10572046
- Dlx5 (distal-less homeobox 5): Dlx5<tm1Levi>/Dlx5<tm1Levi> PMID:10433909
- Bmp7 (bone morphogenetic protein 7): Bmp7<tm1.2Dgra>/Bmp7<tm1.2Dgra> PMID:19127565
- Ank (progressive ankylosis): Ank<tm1.1Kng>/Ank<tm1.1Kng> PMID:17186460
- Arl6 (ADP-ribosylation factor-like 6): Arl6<tm2Vcs>/Arl6<tm2Vcs> PMID:27170093
- Tcf15 (transcription factor 15): Tcf15<tm1Eno>/Tcf15<tm1Eno> PMID:8955271

Further genes annotated to more specific terms (11):
Foxc2, Hhat, Fgfrl1, Ltbp1, Ski, Chrd, Memo1, Pgap1, Nedd4, Tbx1, Dyrk2
